microRNA set: GCDH
Species: Homo sapiens
Database: miEAA, miRTarBase mature

microRNAs (27):
hsa-miR-4728-5p, hsa-miR-4640-3p, hsa-miR-6798-3p, hsa-miR-3689b-3p, hsa-miR-6129, hsa-miR-6883-5p, hsa-miR-1321, hsa-miR-6799-5p, hsa-miR-6133, hsa-miR-6780a-5p, hsa-miR-3689c, hsa-miR-1249-5p, hsa-miR-1273h-5p, hsa-miR-6871-5p, hsa-miR-30b-3p, hsa-miR-6127, hsa-miR-361-3p, hsa-miR-6779-5p, hsa-miR-6797-5p, hsa-miR-7106-5p, hsa-miR-4510, hsa-miR-4739, hsa-miR-3689a-3p, hsa-miR-6130, hsa-miR-4756-5p,
hsa-miR-149-3p, hsa-miR-6785-5p
